# PREFRONTAL CORTEX

Organism: Homo sapiens
Source: Enrichr library ARCHS4 Tissues
Set type: genes most highly and specifically expressed in a cell line or tissue across uniformly processed public RNA-seq samples
Resource: http://amp.pharm.mssm.edu/archs4

Genes (2315):
A1BG, AACS, AACSP1, AADAT, AAK1, ABAT, ABCA17P, ABCA9, ABCC12, ABCC8, ABCC9, ABCG4, ABI2, ACADL, ACBD7, ACER1, ACOT11, ACSBG1, ACSL6, ACSM2A, ACSM2B, ACTL6B, ACTN2, ACTR3B, ACVR2A,
ACVR2B, ADAM22, ADAM23, ADAM32, ADAMTS16, ADAMTS4, ADAMTS9, ADAMTSL2, ADAMTSL3, ADARB2, ADCY1, ADCY2, ADCY5, ADCY8, ADCYAP1R1, ADD2, ADGRA1, ADGRB1, ADGRB2, ADGRB3, ADGRF5, ADGRG1, ADGRL2, ADGRL3, ADGRV1,
ADH4, ADRA2A, ADRB1, ADRB3, AFDN, AFF2, AFF3, AGAP1, AGAP12P, AGBL1, AGBL4, AGO3, AICDA, AK5, AKAP12, AKAP6, AKAP9, AKR1B15, AKT3, ALDH1L1, ALDH7A1, ALG14, AMD1P4, AMER2, AMER3,
AMN1, AMY2B, ANGPT2, ANK2, ANK3, ANKIB1, ANKLE1, ANKRD10, ANKRD12, ANKRD20A1, ANKRD20A17P, ANKRD20A19P, ANKRD20A2P, ANKRD20A3P, ANKRD20A4P, ANKRD20A5P, ANKRD20A7P, ANKRD20A8P, ANKRD30B, ANKRD34C, ANKRD36, ANKRD36B, ANKRD36BP2, ANKRD36C, ANKS1B,
ANO3, ANO4, AP3B2, AP4S1, APBA1, APBA2, APBB2, APC, APLP1, APOD, APOL4, AQP4, ARAP2, ARC, ARFGEF3, ARHGAP21, ARHGAP32, ARHGDIG, ARHGEF12, ARHGEF26, ARHGEF4, ARHGEF7, ARHGEF9, ARID1B, ARID2,
ARID4A, ARID4B, ARK2C, ARL10, ARL17A, ARL17B, ARL6IP1, ARNT2, ARPP21, ARRDC3, ARSF, ARX, ASB3, ASB4, ASCL1, ASH1L, ASIC1, ASIC2, ASIC4, ASPA, ASTN1, ASTN2, ASXL3, ATAT1, ATCAY,
ATL1, ATOH7, ATP10B, ATP13A4, ATP1A2, ATP1A3, ATP1B1, ATP1B2, ATP2B2, ATP2B3, ATP5F1AP10, ATP6V1G1P2, ATP6V1G1P7, ATP6V1G2, ATP8A2, ATP9A, ATP9B, ATRNL1, ATRX, ATXN2, AUTS2, B3GALT1, B3GALT2, B3GAT1, B3GAT2,
B4GALNT1, B4GALNT4, BAALC, BACE1, BACH2, BASP1, BAZ2B, BBIP1, BBOX1, BCAN, BCAS1, BCAS3, BCAS4, BCDIN3D, BCHE, BCL11A, BCL11B, BDP1, BEAN1, BEND6, BEST3, BEX1, BEX3, BEX5, BHLHA9,
BHLHE22, BICD1, BLOC1S6, BLTP1, BMERB1, BMP7, BMPR1A, BMPR1B, BMPR2, BMS1P1, BOD1L1, BPTF, BRD10, BRD8, BRINP1, BRINP2, BRINP3, BRWD1, BSN, BTBD7P1, BTBD8, BTNL2, BTNL9, C1QL2, C2CD4C,
C2CD5, C2orf92, C4BPB, C8orf34, CA10, CA5A, CA7, CABP1, CACNA1A, CACNA1B, CACNA1E, CACNA1G, CACNA2D1, CACNB2, CACNB3, CACNB4, CACNG2, CACNG3, CACNG4, CACNG7, CACNG8, CADM1, CADM2, CADM3, CADPS,
CALB2, CALM1, CALM2, CALN1, CALY, CAMK1G, CAMK2A, CAMK2B, CAMK2N1, CAMK2N2, CAMK4, CAMKV, CAMSAP2, CAMTA1, CAP2, CARTPT, CASK, CASKIN1, CASTOR3P, CATSPER2, CATSPERG, CBLN2, CBLN4, CBX3P3, CCBE1,
CCDC112, CCDC122, CCDC125, CCDC136, CCDC14, CCDC144A, CCDC144BP, CCDC144CP, CCDC148, CCDC166, CCDC169, CCDC171, CCDC177, CCDC180, CCDC184, CCDC30, CCDC38, CCDC50, CCDC66, CCDC82, CCDC88A, CCDC90B, CCDC92B, CCK, CCKBR,
CCND2, CCNI2, CCSAP, CCSER1, CD200, CD24, CDC42BPA, CDH10, CDH11, CDH12, CDH13, CDH19, CDH2, CDH20, CDH22, CDH4, CDH5, CDH6, CDH7, CDH8, CDH9, CDK5R1, CDK5R2, CDKL1, CDKL2,
CDKL5, CDO1, CDON, CDR1, CECR7, CELF2, CELF3, CELF4, CELF5, CELSR2, CELSR3, CEND1, CEP126, CEP162, CEP170, CEP290, CEP89, CEP95, CEP97, CERS1, CES5A, CES5AP1, CFAP221, CFAP54, CFAP69,
CFAP74, CHD5, CHD7, CHD9, CHL1, CHN1, CHP2, CHRDL1, CHRM1, CHRM5, CHRNA2, CHRNA4, CHRNA7, CHRNB2, CHST1, CHST5, CHST6, CIBAR2, CKB, CLASP1, CLASP2, CLCN3P1, CLDN11, CLDN5, CLEC1A,
CLEC2L, CLEC4E, CLEC4GP1, CLIP3, CLK1, CLLU1, CLMP, CLN5, CLRN1, CLVS1, CLVS2, CNDP1, CNGB1, CNKSR2, CNKSR3, CNN2P8, CNN3, CNNM2, CNPY1, CNR1, CNTFR, CNTN1, CNTN2, CNTN3, CNTN4,
CNTNAP2, CNTNAP3B, CNTNAP4, CNTNAP5, COL11A1, COL20A1, COL28A1, COL8A1, COL9A1, COLEC12, COPS8P2, CORO2B, CPB1, CPE, CPEB1, CPEB4, CPLX1, CPLX2, CPLX4, CPN2, CPNE5, CPNE6, CPT1C, CRB1, CREB5,
CREG2, CRH, CRHR1, CRIP2, CRMP1, CROCCP3, CRPPA, CRX, CRYM, CSAD, CSAG1, CSMD1, CSMD2, CSMD3, CSNK1E, CSPG4P12, CSPG4P5, CSPG5, CSPP1, CSRNP3, CSRP2, CSTPP1, CTCFL, CTNNA2, CTNND1,
CTNND2, CTTN, CTTNBP2, CTXN2, CTXN3, CTXND1, CUX2, CXADR, CXXC4, CYB5R5, CYP1A2, CYP3A5, CYP46A1, CYP4A11, CYP4F11, CYP4F60P, CYP4X1, CYRIA, CYSLTR1, CYSLTR2, DAAM1, DAB1, DACT1, DACT3, DBX2,
DCAF12L2, DCC, DCD, DCHS1, DCHS2, DCLK1, DCLK2, DCLK3, DCX, DDAH1, DDHD1, DDN, DDX25, DDX4, DEGS2, DENND2A, DENND5B, DGCR5, DGKB, DGKE, DGKG, DGKI, DIO2, DIP2C, DIPK1C,
DISP2, DISP3, DIXDC1, DLG2, DLG5, DLGAP1, DLGAP2, DLL3, DLX1, DLX2, DLX5, DLX6, DMAC1P1, DMD, DMRTA2, DMTF1, DMXL2, DNAH10, DNAH10OS, DNAH7, DNAI4, DNAJB7, DNAJC18, DNAL1, DNER,
DNM1, DNM3, DOC2A, DOCK3, DOCK4, DOCK7, DOCK9, DOK5, DOK6, DPF1, DPP10, DPP6, DPY19L2P1, DPY19L2P4, DPY19L3, DPYSL2, DPYSL3, DPYSL5, DRAXIN, DRC11, DRC3, DRC5, DRD1, DRD5, DRD5P2,
DRP2, DSCAM, DSCAML1, DSEL, DSG3, DST, DTNA, DUSP26, DUSP5P1, DYNAP, DYNC1I1, DYNC1I2, DYNC2H1, DZIP1, DZIP3, EDIL3, EDNRB, EEF1DP4, EFCAB3, EFCAB5, EFCAB6, EFHC1, EFNA5, EFNB2, EFNB3,
EFR3B, EFS, EGR1, EHBP1, EIF3EP2, EIF4E1B, ELAPOR1, ELAVL2, ELAVL3, ELAVL4, ELFN2, ELMO1, ELMOD1, ELOVL2, ELOVL6, EML1, EML6, EMP2, EMX1, EMX2, ENAH, ENC1, ENHO, ENO1P2, ENO2,
ENO4, ENOX1, ENPP6, ENTREP2, EPB41L1, EPB41L4A, EPHA10, EPHA3, EPHA4, EPHA5, EPHA6, EPHA7, EPHB1, EPHX4, EPM2AIP1, EPN2, EPPIN, EPS15P1, EPS8, ERAS, ERBB4, ERC2, ERICH3, ERVW-1, ETNK1,
ETNPPL, ETV1, ETV5, EXOSC6, EXTL1, EYS, FABP7, FAIM2, FAM107A, FAM110B, FAM110D, FAM111B, FAM117B, FAM124A, FAM131B, FAM135B, FAM13A, FAM13C, FAM149A, FAM153B, FAM161B, FAM163A, FAM163B, FAM171A1, FAM171B,
FAM181A, FAM181B, FAM182B, FAM184A, FAM221A, FAM227A, FAM228B, FAM234B, FAM47E, FAM78B, FAM81A, FAR2P2, FARP1, FAT3, FAT4, FAXC, FBLL1, FBN3, FBXL16, FBXL2, FBXL20, FBXO11, FBXO15, FBXO21, FBXO27,
FBXO44, FBXO48, FCRL5, FER, FEZ1, FEZF2, FFAR2, FGD4, FGF1, FGF12, FGF13, FGF14, FGF17, FGF23, FGF9, FGFR2, FHOD3, FLRT1, FLRT2, FMN2, FMNL2, FNBP1L, FOS, FOSB, FOXD4L3,
FOXD4L6, FOXG1, FOXL2NB, FOXN4, FREM3, FRK, FRMD3, FRMD4A, FRMD4B, FRMD5, FRMPD2B, FRMPD4, FRRS1L, FSD1, FSD1L, FSIP2, FSTL4, FSTL5, FTH1P19, FTO, FUT8, FUT9, FXYD6, FXYD7, FYN,
FZD3, G6PC1, GABBR1, GABBR2, GABRA1, GABRA2, GABRA3, GABRA4, GABRA5, GABRB1, GABRB2, GABRB3, GABRD, GABRG1, GABRG2, GABRG3, GAD1, GAD2, GADL1, GALNT13, GALNT16, GALNT17, GALNT8, GALNTL5, GALR1,
GAN, GAP43, GAPDHP66, GAREM1, GAREM2, GARNL3, GCM1, GDA, GDAP1, GDAP1L1, GDF1, GDF5-AS1, GDPD1, GDPGP1, GFAP, GFOD1, GFOD2, GFRA4, GGNBP1, GGT6, GJB6, GJC1, GLB1L3, GLDN, GLRA2,
GLRA3, GLRB, GLYATL1P2, GNAO1, GNAZ, GNG13, GNG2, GNG3, GNG4, GNG7, GNG8, GNRHR2, GOLGA6L9, GOLGA7B, GPLD1, GPM6A, GPM6B, GPR12, GPR137C, GPR155, GPR158, GPR161, GPR17, GPR173, GPR22,
GPR26, GPR35, GPR37L1, GPR4, GPR6, GPR63, GPR83, GPR85, GPRASP3, GPRC5B, GPRIN1, GPX6, GRAMD1B, GRAMD4P3, GRB14, GRIA1, GRIA2, GRIA3, GRIA4, GRID1, GRID2, GRIK1, GRIK2, GRIK3, GRIK4,
GRIN2A, GRIN2B, GRIP1, GRIP2, GRM1, GRM2, GRM3, GRM5, GRM6, GRM7, GRP, GSDMA, GSG1, GSTA4, GSTM3P1, GSTO2, GTF2IP1, GTF2IP7, GUCY1A2, H2BW2, HACE1, HAMP, HAP1, HAPLN1, HAPLN2,
HAPLN4, HCAR1, HCN1, HCN3, HDAC1P2, HDAC9, HECTD2, HECTD4, HECW1, HEPACAM, HEPN1, HERC1, HERC2P2, HERC2P3, HERC2P5, HERC2P8, HERC2P9, HES5, HES6, HEY1, HFM1, HHATL, HHIP, HIF3A, HINFP,
HIP1R, HLA-DQA1, HLA-V, HMGB1P41, HMGCS1, HMGN1P10, HMGN1P14, HMGN1P15, HMX1, HNRNPA1P54, HNRNPH1, HOPX, HOXB13, HP1BP3, HPCA, HPCAL4, HRH3, HS3ST4, HS3ST5, HS6ST3, HSD17B2, HSFY3P, HSP90AA1, HSPA1B, HSPA4L,
HSPH1, HTN1, HTN3, HTR1A, HTR1E, HTR2A, HTR3B, HTR5A, HTRA4, HUNK, HYAL4, HYDIN, HYDIN2, IARS2P1, ICA1L, ID2, ID4, IFT81, IGDCC3, IGDCC4, IGF1, IGF1R, IGFL4, IGLON5, IGSF11,
IGSF21, IGSF3, IL17RD, IL1RAPL1, ILDR2, INA, INO80C, INPP5F, INSL6, INSM1, INSM2, INSR, INTU, IQCF3, IQCK, IRGQ, ISLR2, ITGB8, ITSN1, IYD, JAKMIP1, JAKMIP2, JAM2, JMJD1C, JPH3,
JPH4, KALRN, KAT6B, KAT7, KATNAL1, KAZN, KBTBD6, KCNA1, KCNA2, KCNA4, KCNA7, KCNB1, KCNB2, KCNC1, KCNC2, KCNC4, KCND2, KCND3, KCNE4, KCNF1, KCNH5, KCNH7, KCNH8, KCNIP1, KCNIP4,
KCNJ10, KCNJ14, KCNJ2, KCNJ3, KCNJ4, KCNJ6, KCNJ9, KCNK10, KCNK12, KCNK2, KCNK3, KCNK4, KCNK9, KCNMB4, KCNN1, KCNN3, KCNQ2, KCNQ3, KCNT1, KCNT2, KCNV1, KCTD1, KCTD16, KHDRBS2, KHDRBS3,
KIAA0319, KIAA0408, KIAA0513, KIAA1328, KIAA1549, KIAA1549L, KIAA1755, KIDINS220, KIF1A, KIF1B, KIF21A, KIF21B, KIF26B, KIF3A, KIF3B, KIF3C, KIF5A, KIF5C, KIF6, KIFAP3, KIR3DX1, KITLG, KLF7, KLF8, KLHDC8A,
KLHL1, KLHL23, KLHL32, KLHL33, KLHL34, KLHL35, KLHL4, KLHL7, KLK11, KLK6, KLLN, KLRD1, KMT2A, KMT2C, KMT2E, KNCN, KPNA5, KRT17P1, KRT222, KRT31, KRT83, KRTAP5-7, KSR2, KYNU, L1CAM,
L2HGDH, L3MBTL1, LAMA4, LARGE1, LASP1NB, LCLAT1, LDB2, LDHAL6CP, LDHC, LDLRAD4, LECT2, LGI1, LGI3, LGI4, LHFPL3, LHX2, LHX6, LIFR, LIMCH1, LINC00598, LINGO1, LIPG, LIX1, LMO3, LMOD3,
LNX1, LONRF2, LPIN3, LPL, LRATD1, LRCH2, LRFN2, LRFN5, LRIG2, LRIT2, LRP12, LRP1B, LRP2BP, LRP4, LRP6, LRP8, LRRC10, LRRC10B, LRRC2, LRRC37A2, LRRC37BP1, LRRC3B, LRRC49, LRRC4C, LRRC55,
LRRC69, LRRC7, LRRC74B, LRRN1, LRRN2, LRRN3, LRRTM1, LRRTM2, LRRTM3, LRRTM4, LRTM2, LSAMP, LTO1P1, LUC7L3, LUZP2, LY6H, LYPD1, LYPD5, LYRM7, LYZL4, LZTS1, MAB21L3, MACROD2, MAF, MAGEC2,
MAGEC3, MAGED4, MAGED4B, MAGEE2, MAGI2, MAP1B, MAP2, MAP3K13, MAP4K4, MAP6, MAPK10, MAPK4, MAPK8IP1, MAPK8IP2, MAPT, MARCHF11, MARCHF4, MARCHF6, MARCKS, MARCKSL1, MARCKSL1P2, MARK1, MAS1, MASP1, MAST1,
MAST3, MBD5, MBOAT2, MC2R, MC4R, MCF2, MCF2L, MCF2L2, MCHR2, MDGA2, MED28P8, MEF2C, MEGF10, MEGF9, MEIOC, MEIS2, MEIS3, MEPE, METTL6, MEX3A, MFN1, MGAT4C, MGAT5B, MICU3, MIGA1,
MIPOL1, MIXL1, MKLN1, MKRN3, MLLT11, MLLT3, MMD2, MMP16, MMS22L, MN1, MOBP, MOG, MOK, MORC4, MPPED1, MPPED2, MPV17L, MROH7, MRTFB, MSANTD3-TMEFF1, MSI1, MSLNL, MSMO1, MSRA, MSX1,
MT3, MTCL2, MTCL3, MTHFD2P1, MTND4P12, MTND4P9, MTND5P1, MTSS1, MTUS1, MUPP, MYBPC1, MYCBPAP, MYCN, MYEF2, MYH10, MYH7B, MYLK3, MYO10, MYO15A, MYO16, MYO5A, MYO6, MYO9A, MYORG, MYT1,
MYT1L, NACAD, NADK2, NALCN, NALF1, NANOG, NAP1L3, NAPG, NASP, NAV1, NAV3, NBEA, NBEAP1, NBPF1, NBPF12, NBPF20, NBPF9, NCALD, NCAM1, NCAM2, NCAN, NCKAP1, NCKAP5, NCMAP, NCOA1,
NCOA6, NCS1, NDP, NDRG4, NDST3, NDUFA3P4, NDUFA5P11, NDUFA9P1, NDUFB10P2, NECAB1, NEDD4, NEDD4L, NEFL, NEFM, NEGR1, NEIL1, NELL1, NETO1, NETO2, NEUROD1, NEUROD2, NEUROD6, NEUROG1, NEUROG2, NEXMIF,
NF1, NFASC, NFIA, NFIB, NFIX, NGB, NHSL1, NIM1K, NKAIN1, NKAIN2, NKAIN3, NKAIN4, NKTR, NKX2-2, NLGN1, NLGN3, NLGN4X, NME7, NMNAT2, NNAT, NOL4, NOPCHAP1, NOS1AP, NOVA1, NOVA2,
NPAP1, NPAS3, NPBWR2, NPFFR1, NPIPA5, NPIPA8, NPTX1, NPTXR, NPY, NPY1R, NPY5R, NR1I3, NR2E1, NR2F1, NRCAM, NREP, NRG1, NRG3, NRG4, NRIP3, NRP1, NRXN1, NRXN2, NRXN3, NSD3,
NSG1, NSG2, NT5CP2, NT5DC3, NTM, NTNG1, NTRK2, NTRK3, NTSR2, NUAK1, NUDT10, NUDT3, NUDT9, NWD1, NWD2, NXNL2, NXPH1, NXPH2, NYAP1, NYAP2, ODF2L, OGA, OLA1P3, OLFM1, OLFM3,
OLIG1, OLIG2, OMG, OPALIN, OPCML, OPHN1, OPN4, OPRD1, OPRM1, OR11A1, OR13J1, OR14I1, OR2L13, OR4A14P, OR5AH1P, OR7E154P, OR7E157P, OR8B7P, OR8S1, ORC4, ORC6, OSBPL6, OSBPL9P4, OSTN, OTOR,
OTOS, OTUD6A, OTX1, P2RX6P, P2RY12, PAAF1, PABPC1L2A, PABPC1L2B, PABPC1P11, PAFAH1B2, PAG1, PAK3, PAK5, PALM, PALMD, PARP15, PARP2, PATE4, PAX6, PBX1, PCDH10, PCDH11X, PCDH11Y, PCDH15, PCDH17,
PCDH19, PCDH7, PCDH8, PCDH9, PCDHA1, PCDHA10, PCDHA13, PCDHA4, PCDHA5, PCDHA7, PCDHA8, PCDHAC2, PCDHB1, PCDHB10, PCDHB14, PCDHB16, PCDHB4, PCDHGA1, PCDHGA10, PCDHGA6, PCDHGC3, PCDHGC4, PCDHGC5, PCLO, PCMTD2,
PCNX2, PCP4, PCSK2, PDE10A, PDE1A, PDE1C, PDE4D, PDE4DIP, PDE6A, PDGFA, PDGFRA, PDIA2, PDK1, PDP2, PDS5B, PDYN, PDZD2, PDZD4, PDZD7, PDZRN3, PDZRN4, PEA15, PEAK1, PEG10, PEG3,
PENK, PES1P2, PEX5L, PFN2, PGAP1, PGBD2, PGBD4, PGBD5, PGM2L1, PGM5P2, PHACTR1, PHACTR3, PHF14, PHF21B, PHF24, PHLDB1, PHYHIP, PHYHIPL, PI4KAP1, PIANP, PIAS2, PID1, PIK3R3, PIN1P1, PINLYP,
PITPNM3, PKD1L2, PKIA, PLA2G4C, PLA2G4D, PLCB1, PLCE1, PLD5, PLEKHA1, PLEKHA3, PLEKHA5, PLEKHD1, PLEKHH2, PLIN5, PLK2, PLK5, PLLP, PLOD2, PLP1, PLPP2, PLPPR1, PLPPR4, PLPPR5, PLXDC1, PLXNA2,
PLXNA3, PLXNA4, PMP2, PNCK, PNMA2, PNMA5, PNMA8A, PNPLA5, POGZ, PON2, POTEC, POU2F1, POU2F3, POU3F2, POU3F3, POU3F4, POU5F2, PPEF1, PPFIA2, PPIP5K2, PPM1E, PPM1K, PPP1CB, PPP1R12B, PPP1R17,
PPP1R9A, PPP2R2B, PPP2R2C, PPP2R3A, PPP2R5E, PPP3CA, PPP5D1P, PRB2, PRDM16, PRDM5, PREX2, PRKAA2, PRKAR2B, PRKCA, PRKCG, PRKX, PRLHR, PRMT8, PROKR2, PROM2, PROX1, PRPF39, PRR18, PRR36, PRRC2B,
PRRG3, PRRT2, PRSS12, PRSS27, PRSS51, PRXL2A, PSD2, PSD3, PSIP1, PTBP2, PTCHD1, PTF1A, PTGDS, PTGIR, PTGR3, PTK2, PTN, PTPN3, PTPN4, PTPN5, PTPRD, PTPRG, PTPRK, PTPRO, PTPRR,
PTPRT, PTPRZ1, PURG, PUS7L, PVALEF, PXYLP1, PYDC1, PYGO1, QKI, R3HDM1, R3HDM2, RAB11FIP4, RAB3A, RAB3C, RAB3IP, RAB40B, RAB6B, RAB6C-AS1, RAB9B, RAD51AP2, RAD51C, RALGAPA1, RALGAPA2, RALGPS1, RALYL,
RANBP3L, RAP2A, RAPGEF2, RAPGEF4, RAPGEF5, RASA1, RASAL2, RASEF, RASGEF1B, RASGEF1C, RASL10A, RASSF2, RB1CC1, RBFOX1, RBFOX2, RBFOX3, RBM25, RBM28, RBM43P1, RBM5, RBM6, RDH16, REEP1, REEP2, RELN,
REPS2, RERG, RERGL, RESP18, REV3L, REXO1L1P, RFPL1, RFPL2, RFTN2, RFX3, RFX4, RGMA, RGN, RGPD5, RGR, RGS12, RGS13, RGS16, RGS17, RGS20, RGS6, RGS7, RGS7BP, RGSL1, RHOB,
RHOJ, RIC3, RICTOR, RILPL1, RIMBP2, RIMKLA, RIMKLB, RIMS1, RIMS2, RIMS4, RIN2, RIPPLY2, RIT2, RLBP1, RND1, RND2, RND3, RNF112, RNF144A, RNF150, RNF152, RNF157, RNF180, RNF182, RNFT2,
RO60, ROBO1, ROBO2, ROCK2, RORB, RP9P, RPAP2, RPGRIP1L, RPH3A, RPL17P19, RPL23AP32, RPL31P47, RPL36P18, RPRM, RPRML, RPS4XP5, RPS6KA5, RPS6KL1, RS1, RSF1, RSPH14, RSPRY1, RTBDN, RTN1, RTN3,
RTN4, RTP1, RTP5, RUFY2, RUFY3, RUNDC3A, RUNDC3B, RUNX1T1, RYR2, RYR3, S100B, SACS, SALL1, SALL3, SAMD12, SAMD5, SAMD8, SANBR, SATB2, SBF2, SBK1, SCAI, SCAMP5, SCAPER, SCART1,
SCD5, SCG3, SCG5, SCHIP1, SCLT1, SCN1A, SCN1B, SCN2A, SCN2B, SCN3A, SCN3B, SCN8A, SCRG1, SCRT1, SCRT2, SCUBE1, SDC3, SDCCAG8, SEC14L5, SEC14L6, SECISBP2L, SEMA3A, SEMA3C, SEMA5A, SEMA5B,
SEMA6A, SEMA6D, SENP7, SEPHS1P1, SEPHS1P6, SEPTIN11, SEPTIN3, SEPTIN4, SEPTIN7, SERINC5, SERP2, SERTAD4BP, SESTD1, SETBP1, SEZ6, SEZ6L, SFRP1, SFT2D2, SFT2D3, SFXN5, SGCB, SGCE, SGIP1, SGO1P1, SGSM1,
SH2D6, SH3GL2, SH3GL3, SHANK1, SHANK2, SHC3, SHC4, SHH, SHISA2, SHISA7, SHISA9, SHOX, SHPRH, SHTN1, SIAH3, SIGLEC8, SIM2, SINHCAFP3, SIPA1L2, SIRT2, SIX3, SKINT1L, SLA, SLAIN1, SLC12A2,
SLC12A5, SLC13A5, SLC14A1, SLC15A2, SLC16A14, SLC16A2, SLC17A6, SLC17A7, SLC19A3, SLC1A1, SLC1A2, SLC1A3, SLC1A6, SLC22A10, SLC22A17, SLC22A23, SLC22A25, SLC22A6, SLC22A9, SLC24A2, SLC25A18, SLC25A27, SLC25A48, SLC26A10P, SLC26A4,
SLC27A5, SLC29A4, SLC30A10, SLC30A3, SLC30A4, SLC32A1, SLC35E3, SLC35F1, SLC38A11, SLC38A3, SLC39A10, SLC39A12, SLC44A1, SLC44A5, SLC4A10, SLC4A3, SLC4A8, SLC6A1, SLC6A11, SLC6A15, SLC6A17, SLC6A7, SLC7A10, SLC7A14, SLC8A1,
SLC8A2, SLC9A4, SLCO1A2, SLCO1C1, SLFN12L, SLIT1, SLITRK1, SLITRK2, SLITRK3, SLITRK4, SLITRK5, SMAD9, SMIM17, SMIM18, SMIM43, SMIM45, SMOC1, SNAP25, SNAP91, SNAPC5P1, SNCAIP, SNCB, SNRPGP10, SNTG1, SNX27,
SOBP, SOCS5P2, SOD2, SOHLH1, SORBS1, SORBS2, SORCS1, SORCS3, SOS1, SOX1, SOX10, SOX11, SOX2, SOX21, SOX4, SOX5, SOX6, SOX8, SP8, SP9, SPACA7, SPAG9, SPARCL1, SPATA4, SPATA6,
SPATA6L, SPATA7, SPECC1, SPEF2, SPEN, SPHKAP, SPINK8, SPINK9, SPIRE1, SPIRE2, SPOCK1, SPOCK3, SPRY2, SPTAN1, SPTLC3, SRCIN1, SRD5A1, SRGAP1, SRGAP2, SRGAP2B, SRGAP2C, SRGAP3, SRPK2, SRRM3, SRRM4,
SRSF12, SRSF3, SRSF6, SS18L1, SSBP2, SST, SSTR2, SSTR4, ST6GAL2, ST6GALNAC5, ST8SIA1, ST8SIA2, ST8SIA3, ST8SIA5, STAC2, STARD9, STH, STK3, STK31, STK33, STMN1, STMN2, STMN4, STOML1, STOX2,
STPG1, STRBP, STRC, STRN3, STUM, STX1B, STXBP1, STXBP5L, SUCLG2P4, SUGT1, SULT1B1, SULT1C4, SULT1C5P, SULT4A1, SUZ12P1, SV2A, SV2B, SVOP, SYBU, SYCP2, SYN1, SYN2, SYN3, SYNDIG1, SYNE1,
SYNE2, SYNPR, SYP, SYT1, SYT11, SYT12, SYT13, SYT14, SYT14P1, SYT16, SYT3, SYT4, SYT5, SYTL2, SZT2, TAC4, TACC2, TAFA1, TAFA5, TAGLN3, TANC2, TAOK1, TAS2R4, TBC1D24, TBC1D30,
TBC1D32, TBC1D7, TBC1D8B, TBCAP2, TBCK, TBL1XR1, TBR1, TCAF1, TCAF2, TCEAL2, TCEAL5, TCEAL6, TCEAL7, TCERG1, TCF23, TCF4, TCIM, TCTN1, TECRL, TEKT2, TENM1, TENM2, TENM4, TERF1, TEX26,
TEX35, TEX9, TFAP2C, TFPI, TGFB2, THAP12P9, THRB, THSD7A, THSD7B, THY1, TIA1, TIAM2, TIGD1, TINAGL1, TIPE1, TJP1, TLCD3B, TLL2, TM2D3, TMC2, TMEFF2, TMEM108, TMEM130, TMEM132B, TMEM132D,
TMEM145, TMEM150C, TMEM151A, TMEM151B, TMEM158, TMEM178A, TMEM178B, TMEM179, TMEM182, TMEM184A, TMEM196, TMEM200C, TMEM212, TMEM213, TMEM232, TMEM235, TMEM236, TMEM256P2, TMEM270, TMEM278, TMEM35A, TMEM45A, TMEM59L, TMEM68, TMOD2,
TMPRSS11A, TMPRSS11B, TMSB15A, TNC, TNR, TNRC6B, TNRC6C, TOB1, TOGARAM2, TOP2B, TOX3, TPD52L1, TPH2, TPRXL, TPTE2P2, TRA2A, TRAPPC3L, TRIB2, TRIL, TRIM13, TRIM2, TRIM36, TRIM45, TRIM53BP, TRIM67,
TRIM69, TRIM72, TRIM73, TRIM9, TRIO, TRMT9B, TRO, TRPC3, TRPC5, TRPM3, TRPV3, TSC1, TSC22D1, TSC22D2, TSLIG3C, TSPAN5, TSPAN7, TSPYL3, TTBK1, TTBK2, TTC28, TTC3, TTC3P1, TTC6, TTC7B,
TTC9B, TTLL7, TTPA, TTYH1, TUB, TUBA1A, TUBB, TUBB2A, TUBB2B, TUBB3, TUBB4A, TUBGCP4, TULP4, TUSC3, TUT4, TVP23A, TYRO3, UBA6, UBE2QL1, UBN2, UBTFL11, UCHL1, UGGT2, UGT1A1, UGT1A7,
UGT2A1, UGT8, ULK2, UNC13A, UNC13C, UNC5A, UNC5D, UNC79, UNC80, UPF3A, USP31, USP32P1, USP32P2, USP32P3, USP33, USP46, USP47, USP9YP14, VANGL2, VAX1, VCAN, VEZT, VIP, VLDLR, VN1R1,
VN1R20P, VPS13B, VSNL1, VSTM2A, VSTM2B, VSTM2L, VWC2, VWC2L, WASF1, WDFY3, WDPCP, WDR17, WDR47, WDR93, WFDC1, WIF1, WIPF3, WNK2, WNK3, WNT3, WNT7A, WSB1, WSCD1, WSCD2, WTIP,
XAF1, XKR4, XKR5, XRCC2, YAF2, YPEL1, ZBBX, ZBTB10, ZBTB18, ZBTB20, ZBTB38, ZBTB8A, ZBTB8B, ZC2HC1A, ZC3H11D, ZC3H8, ZCCHC12, ZDHHC15, ZDHHC21, ZDHHC22, ZDHHC8BP, ZEB1, ZEB2, ZFHX4, ZFP14,
ZFP37, ZFR2, ZFYVE16, ZIC1, ZIC2, ZMAT1, ZMYND8, ZNF124, ZNF135, ZNF154, ZNF224, ZNF225, ZNF233, ZNF250, ZNF264, ZNF273, ZNF280B, ZNF280D, ZNF285, ZNF286A, ZNF286B, ZNF292, ZNF300, ZNF300P1, ZNF302,
ZNF326, ZNF333, ZNF365, ZNF37A, ZNF37BP, ZNF382, ZNF385B, ZNF385D, ZNF404, ZNF429, ZNF431, ZNF441, ZNF445, ZNF462, ZNF471, ZNF480, ZNF493, ZNF500, ZNF519, ZNF528, ZNF532, ZNF536, ZNF554, ZNF555, ZNF562,
ZNF566, ZNF568, ZNF570, ZNF603P, ZNF605, ZNF608, ZNF610, ZNF621, ZNF626, ZNF630, ZNF638, ZNF662, ZNF667, ZNF670-ZNF695, ZNF695, ZNF704, ZNF711, ZNF713, ZNF714, ZNF736, ZNF774, ZNF781, ZNF785, ZNF791, ZNF793,
ZNF8, ZNF804A, ZNF804B, ZNF83, ZNF835, ZNF836, ZNF84, ZNF883, ZNF885P, ZNF91, ZPBP2, ZSCAN1, ZSCAN30, ZSWIM6, ZYG11B
